Disease: congenital fibrosarcoma
Species: Homo sapiens
Database: Rat Genome Database disease ontology annotations
Identifier: DOID:8418
Synonyms: infantile fibrosarcoma
Parent terms: is a physical disorder; is a childhood fibrosarcoma
Evidence codes: IAGP association of genotype and phenotype

Genes annotated directly (2):
- PIK3CA (phosphatidylinositol-4,5-bisphosphate 3-kinase catalytic subunit alpha): IAGP from ClinVar PMID:15016963
- SUFU (SUFU negative regulator of hedgehog signaling): IAGP from ClinVar PMID:22508808
